regulation of appetite
Sus scrofa, Gene Ontology annotations

Any process which modulates appetite, the desire or physical craving for food.

Identifier: GO:0032098
Parent terms: is a regulation of biological quality; part of response to nutrient levels
Child terms with annotated genes: negative regulation of appetite (7); positive regulation of appetite (4)
Aspect: biological process
Evidence codes: IEA electronic annotation; ISS sequence or structural similarity

Genes annotated directly (2):
- AGRP (agouti related neuropeptide): involved in, ISS; IEA
- SCT (secretin): involved in, ISS; IEA

Genes annotated directly: involved in, IEA (4):
CHRNA3, HTR2C, HTR4, PTER

Further genes annotated to more specific terms (10):
CARTPT, GHRL, GHSR, GPR45, LEP, MC4R, MKKS, NENF, NPY, PPARA
